# MP_ABSENT_GAMETES

Organism: Mus musculus
Source: MSigDB 2026.2.Mm, Mammalian Phenotype Ontology

absence of mature reproductive cells, ovum or spermatozoon, capable of fusing with a cell of similar origin, but opposite sex to give a zygote

Members (243):
1700028K03Rik, 1700102P08Rik, 4930447C04Rik, Acvr2a, Adad2, Adrm1, Aff4, Agps, Agtpbp1, Ak7, Akap9, Ankrd31, Apaf1, Ar, Atm, Atr, Bax, Bcl2, Bcl2l2, Bend2, Boll, Brca1, Brca2, Brd7, Brdt,
Brme1, Bsg, Btbd18, Ccdc42, Ccnb1ip1, Cdk2, Cdk4, Cep250, Cep63, Cep70, Cib1, CK137956, Cks2, Clcn2, Cldn11, Clpp, Cnbd2, Cntd1, Cpsf6, Cul4a, Dhh, Dmc1, Dmrtc2, Dnmt3c, Dnmt3l,
Ehd1, Eif2s3y, Eif4g3, Elavl2, Etv5, Faap100, Fads2, Fancd2, Fancf, Fanci, Fancl, Fancm, Far1, Fbxo43, Fbxo47, Fkbp6, Foxp3, Fshr, Gal3st1, Ggnbp2, Gja1, Gm38999, Gmnc, Gnpat, Golga3,
Gpat2, Gtf2a1, H3f4, Hcn2, Hmga1, Hmga2, Hormad1, Hormad2, Hoxa10, Hoxa11, Hsf2bp, Hsf5, Hsp90aa1, Hspbp1, Ift56, Ikbkg, Insl6, Ip6k1, Iqcg, Jam3, Kcnj6, Kctd19, Kiss1r, Kit, Kitl,
Kl, Lhb, Lhx3, Lhx8, Lipe, Lmna, Lmtk2, Mad2l2, Majin, Map2, Mcm8, Mcmdc2, Mei1, Mei4, Meig1, Meiob, Meioc, Meiosin, Mgat2, Mlh1, Mlh3, Morc1, Morc2b, Mov10l1, Msh4,
Msh5, mt-Tk, Mybl1, Nanos2, Nanos3, Nbn, Nhlh2, Nkapl, Nme5, Nobox, Nup210l, Nupr1, Nutm1, Odad3, P2rx1, Pafah1b1, Pank2, Patz1, Pik3cb, Pin1, Piwil1, Piwil2, Pld6, Poc1a, Polg,
Ppp2r1b, Pramel13, Prdm1, Prdm9, Prokr2, Psma8, Psmc3ip, Rad21l, Ranbp1, Ranbp9, Rbm46, Rbm5, Rbmxl2, Rec8, Redic1, Rfx2, Rhbdf2, Rnf17, Rnf212, Rnf8, Rpl10l, Rxfp1, Rxfp2, Safb, Sbf1,
Scaper, Scmh1, Scml2, Setx, Shoc1, Siah1a, Six5, Slc12a2, Slc19a2, Slc4a2, Slx4, Smc1b, Sohlh1, Sox30, Spast, Spata22, Spidr, Spmap2, Spmip7, Spo11, Spocd1, Ssh2, Stag3, Stra8, Stx2,
Sun1, Swsap1, Syce1, Syce3, Sycp1, Sycp2, Sycp3, Tafazzin, Tasp1, Tbpl1, Tcfl5, Tdrd1, Tdrd12, Tdrd6, Tdrd9, Tdrkh, Terb1, Terb2, Tesmin, Tex19.1, Tmem138, Tmem203, Top6bl, Topaz1, Tpst2,
Trim37, Tsc22d3, Tsga8, Tubb4b, Ube2j2, Ube2w, Utp14b, Vrk1, Wdr62, Wfdc15a, Wt1, Ybx2, Ythdc2, Zbtb16, Zc3hc1, Zcwpw1, Zfp541, Zfp628

Exact source: MP:0001117
